# L-threonine biosynthetic process

Organism: Candida tropicalis MYA-3404
Source: Gene Ontology annotations
Aspect: biological process
Evidence codes: IEA electronic annotation

The chemical reactions and pathways resulting in the formation of L-threonine (2-amino-3-hydroxybutyric acid), a polar, uncharged, essential amino acid found in peptide linkage in proteins.

Genes annotated directly (3):
- THR4 (threonine synthase): acts upstream of or within, IEA
- HOM2 (aspartate-semialdehyde dehydrogenase): acts upstream of or within, IEA
- HOM6 (homoserine dehydrogenase): acts upstream of or within, IEA

Identifier: GO:0009088
Synonyms: threonine anabolism; threonine biosynthesis; threonine formation; threonine synthesis
Parent terms: is a L-threonine metabolic process; is a aspartate family amino acid biosynthetic process
